Organism: Danio rerio
Source: Gene Ontology annotations
Aspect: molecular function
Evidence codes: IBA biological aspect of ancestor; IEA electronic annotation

Genes annotated directly (3):
- dck: enables, IEA
- dguok: enables, IBA
- tk2: enables, IBA

GO term: deoxyadenosine kinase activity
Catalysis of the reaction: 2'-deoxyadenosine + ATP = ADP + dAMP + 2 H+.
Identifier: GO:0004136
Parent terms: is a deoxynucleoside kinase activity
